# mmu-miR-7062-3p

Organism: Mus musculus
Source: DIANA-TarBase v9

Targets supported by HITS-CLIP (3):
- Gigyf1 (GRB10 interacting GYF protein 1)
- Akirin2 (akirin 2)
- Ifi47 (interferon gamma inducible protein 47)
